microRNA set: GO0004571 mannosyl oligosaccharide 1 2 alpha mannosidase activity
Species: Homo sapiens
Database: miEAA, miRWalk GO mature

microRNAs (14):
- hsa-miR-125b-5p
- hsa-miR-20a-5p
- hsa-miR-142-3p
- hsa-miR-130b-3p
- hsa-miR-100-5p
- hsa-miR-96-5p
- hsa-miR-1-3p
- hsa-miR-335-5p
- hsa-miR-204-5p
- hsa-miR-93-5p
- hsa-miR-32-5p
- hsa-miR-155-5p
- hsa-let-7b-5p
- hsa-miR-30a-5p
